membrane tubulation (GO:0097749)
Homo sapiens, miEAA, GO Annotations indirect mature

microRNAs (6):
hsa-miR-192-5p hsa-miR-215-5p hsa-miR-34a-5p hsa-miR-320a-3p hsa-miR-708-5p hsa-miR-375-3p
